# FAM27E2

Organism: Homo sapiens
Source: miEAA, miRTarBase mature

microRNAs (4):
hsa-miR-1234-3p, hsa-miR-181a-2-3p, hsa-miR-6509-3p, hsa-miR-7107-5p
